MERRF Syndrome
Saccharomyces cerevisiae S288C, Alliance of Genome Resources disease annotations

A mitochondrial encephalomyopathy characterized clinically by a mixed seizure disorder, myoclonus, progressive ataxia, spasticity, and a mild myopathy. Dysarthria, optic atrophy, growth retardation, deafness, and dementia may also occur. This condition tends to present in childhood and to be transmitted via maternal lineage. Muscle biopsies reveal ragged-red fibers and respiratory chain enzymatic defects. (From Adams et al., Principles of Neurology, 6th ed, p986)

Identifier: DOID:310
Synonyms: Fukuhara Disease; Fukuhara Syndrome; Merff Syndrome; MERRF; Myoclonic Epilepsy and Ragged Red Fibers; Myoclonic Epilepsy Associated with Ragged Red Fibers
Parent terms: is a syndrome; is a mitochondrial encephalomyopathy; is a progressive myoclonus epilepsy; is a Metabolic Brain Diseases, Inborn
Evidence codes: ISS sequence or structural similarity

Associated genes (1):
- SLM3 (tRNA-5-taurinomethyluridine 2-sulfurtransferase): implicated, ISS based on TRMU (Hsa) PMID:15509579
